decreased intestinal cholesterol absorption
Mus musculus (genes given as human orthologs), Harmonizome dataset MPO Gene-Phenotype Associations

reduced ability of the body to take up cholesterol into the blood by absorption from the small intestine (Mammalian Phenotype Ontology, MP_0002647)

Link: http://www.informatics.jax.org/searches/Phat.cgi?id=MP:0002647
Set type: phenotype
Association: gene-phenotype associations from phenotyping studies of knockout mice
Measurement: association by various assays depending on phenotype

Genes (11):
ABCA1, ABCB4, CD36, CYP7A1, CYP8B1, HSD3B7, MUC1, NPC1L1, PNLIP, SLC10A2, SOAT2
